ribosomal large subunit biogenesis
Homo sapiens, Harmonizome dataset GO Biological Process Annotations 2015

A cellular process that results in the biosynthesis of constituent macromolecules, assembly, and arrangement of constituent parts of a large ribosomal subunit; includes transport to the sites of protein synthesis. (Gene Ontology, GO_0042273)

Link: http://amigo.geneontology.org/amigo/term/GO:0042273
Set type: biological process

Genes (15):
- RPL26 (ribosomal protein L26)
- RPL5 (ribosomal protein L5)
- WDR12 (WD repeat domain 12)
- RPL7 (ribosomal protein L7)
- PES1 (pescadillo ribosomal biogenesis factor 1)
- SBDS (SBDS ribosome maturation factor)
- NOP16 (NOP16 nucleolar protein)
- EIF6 (eukaryotic translation initiation factor 6)
- RPL11 (ribosomal protein L11)
- RPL14 (ribosomal protein L14)
- MALSU1 (mitochondrial assembly of ribosomal large subunit 1)
- NLE1 (notchless homolog 1)
- WDR55 (WD repeat domain 55)
- SDAD1 (SDA1 domain containing 1)
- RPL35A (ribosomal protein L35a)
